# MTERF2 (mitochondrial transcription termination factor 2)

Organism: Homo sapiens
Source: ChEA3 tissue library, breast
Content: genes co-expressed with the factor in samples of this tissue

Co-expressed genes (300):
CSAD, TTC14, POLI, AHSA2P, DNALI1, REEP5, CFAP44, PAN2, BNIPL, CREB3L4, FAM111A, ZNF552, DCAF8, PRPF39, RGL2, MSANTD2, ZNF251, SOD3, RBM39, ZNF700, TIA1, MLPH, ATOSA, PHKA2, RP13-104F24.1,
MAGED2, PCGF3, SRSF5, CLK2, CDK5RAP3, STK36, CCNL2, ICA1, CIRBP, TMEM198B, ARHGEF38, RABEP1, CLK1, ZMAT1, KCNC3, AGR3, ZNF337, ZNF84, ADCY6, TRIM3, DMTF1, RAB18, RP11-5A19.5, LUC7L3, ZNF83,
SLC35E2B, RP11-419C5.2, KHDC4, GTF2IP1, RCOR3, ERBB3, IFT140, MCCC2, PDCD4, RBM6, TMEM268, TGFB3, PCMTD2, THNSL2, IP6K2, RP13-104F24.3, MYB, HSF4, MTARC2, CYP2R1, ZNF266, EDN1, WBP1, ATP8A2P1, MON2,
ZNG1E, AP1G2, OGA, DDX17, EPM2AIP1, C2CD5, MATCAP1, GATA3, LRIG1, PCED1A, TMEM254, MUC1, HERC2P2, MATN3, P4HTM, REEP6, PABPC1L, MBD6, PTGER3, ZNF182, KDM5D, ARFIP2, SHTN1, KAZALD1, TDRD5,
ALAD, THBS3, IQCK, CD46, MED13L, ZNF32, NAT1, APBB3, XBP1, TSTD1, TRAF5, FAAH, FOXA1, AGAP6, ORMDL1, EIF2B5, HNRNPH1, METTL3, MT-CO3, ANKRD49, IRX5, DELE1, GABBR1, SIAH2, TXLNGY,
FAM156B, IKBKB, NAIP, RP11-496H1.1, EVL, NOL3, AMY2B, PARP6, RAB17, NPIPB15, ROGDI, TSPAN13, ANAPC4, ODR4, MCM3AP, KCTD3, RP3-395C13.1, TTC6, KLHDC2, DTX3, SPIN3, BBS4, PCDHA3, TFAP2A, SREK1,
RBM5, DNAJC12, RPS4Y1, TMEM184A, NCAM2, CH17-5A7.1, PILRB, GTF2IRD2B, ANAPC5, IFT27, IFT43, PPOX, TSC1, DRC4, KDM4B, EFHD1, FAM219B, TCEA3, TTC39A, ARL1, CDRT4, IFT122, ANAPC7, GOLGA2P5, COMMD3,
CELSR3, PJVK, VAV3, PFDN5, NEIL1, RAB5B, CFAP91, ARRDC1, NUDT12, TMEM144, ERMARD, RP11-159D12.5, CPSF7, C2orf72, CCNT2, IL17RB, NIT1, SLC35A1, RSAD1, BNIP3P30, MT-ND3, IQCE, HPN, POGZ, TRIM45,
MT-CYB, ZSCAN9, RHBDF1, GSTM2, ZNF885P, DDX3Y, AC024937.6, TMC4, TTLL3, TMEM50B, LURAP1L, TOB1, ECHDC2, NME5, CISH, RP11-949J7.8, RSRP1, CUEDC1, TRMT13, VPS45, NFYB, KLHDC9, MRFAP1L1, CST9LP2, ABCA5,
USP21, MYEF2, ESRP2, HMG20B, CCDC191, TMEM25, SLC40A1, NPIPP1, SYCP2, EPS8L1, SFSWAP, TRPS1, LYRM9, PGAP2, VPS8, ACAD10, HID1, NBPF15, NME3, ANXA6, NSUN7, CEP95, ZNF767P, AMFR, RAB6C,
MSH5-SAPCD1, SPDEF, ANKRD10, DLG2, DHX58, METTL25B, ZNF140, HSBP1L1, C20orf96, ZNF239, DVL3, FUS, BDH2, NPIPA1, RHPN1, GPR160, LUC7L, ZNF682, GSE1, SLC49A3, AL513523.1, AL513523.2, AGAP9, TUBG2, NPEPPS,
DCXR, ENSA, TMEM101, AGAP4, ETNK1, CREBZF, NECAB3, CST9, NEK11, LRRC37A2, POLL, VPS26B, MCEE, SIGIRR, DDX42, GRPR, PLEKHH1, UVSSA, NPNT, RP4-800G7.2, PAXBP1, YIPF1, DSTN, UBXN4, CAPN8
